Gene list: VEGF Signaling
Species: Homo sapiens
Database: Enrichr library Elsevier Pathway Collection
Set type: genes taking part in a curated pathway
Resource: http://www.transgene.ru/disease-pathways/

Genes (58):
- PTK2 (protein tyrosine kinase 2)
- FLT1 (fms related receptor tyrosine kinase 1)
- SRC (SRC proto-oncogene, non-receptor tyrosine kinase)
- MAPKAPK2 (MAPK activated protein kinase 2)
- RALGDS (ral guanine nucleotide dissociation stimulator)
- BAD (BCL2 associated agonist of cell death)
- MAPK8 (mitogen-activated protein kinase 8)
- IQGAP1 (IQ motif containing GTPase activating protein 1)
- NOS3 (nitric oxide synthase 3)
- BRAF (B-Raf proto-oncogene, serine/threonine kinase)
- ITPR1 (inositol 1,4,5-trisphosphate receptor type 1)
- MAP2K2 (mitogen-activated protein kinase kinase 2)
- SH2D2A (SH2 domain containing 2A)
- CASP9 (caspase 9)
- MAPK9 (mitogen-activated protein kinase 9)
- MAP2K4 (mitogen-activated protein kinase kinase 4)
- PXN (paxillin)
- KDR (kinase insert domain receptor)
- MAP2K7 (mitogen-activated protein kinase kinase 7)
- RPS6KB1 (ribosomal protein S6 kinase B1)
- MAP2K1 (mitogen-activated protein kinase kinase 1)
- PAK1 (p21 (RAC1) activated kinase 1)
- GRB2 (growth factor receptor bound protein 2)
- TNS1 (tensin 1)
- SHC1 (SHC adaptor protein 1)
- VAV1 (vav guanine nucleotide exchange factor 1)
- PLCG1 (phospholipase C gamma 1)
- FLT4 (fms related receptor tyrosine kinase 4)
- HSPB1 (heat shock protein family B (small) member 1)
- VEGFD (vascular endothelial growth factor D)
- PTGS2 (prostaglandin-endoperoxide synthase 2)
- NFATC1 (nuclear factor of activated T cells 1)
- BCAR1 (BCAR1 scaffold protein, Cas family member)
- AKT1 (AKT serine/threonine kinase 1)
- MAP3K1 (mitogen-activated protein kinase kinase kinase 1)
- RPS6 (ribosomal protein S6)
- VEGFA (vascular endothelial growth factor A)
- RHEB (Ras homolog, mTORC1 binding)
- COL18A1 (collagen type XVIII alpha 1 chain)
- RALBP1 (ralA binding protein 1)
- TSC2 (TSC complex subunit 2)
- SPHK1 (sphingosine kinase 1)
- MTOR (mechanistic target of rapamycin kinase)
- FOS (Fos proto-oncogene, AP-1 transcription factor subunit)
- MAPK1 (mitogen-activated protein kinase 1)
- MAPK14 (mitogen-activated protein kinase 14)
- VEGFC (vascular endothelial growth factor C)
- MAPK3 (mitogen-activated protein kinase 3)
- PDPK1 (3-phosphoinositide dependent protein kinase 1)
- VAV2 (vav guanine nucleotide exchange factor 2)
- RAC1 (Rac family small GTPase 1)
- CDC42 (cell division cycle 42)
- JUN (Jun proto-oncogene, AP-1 transcription factor subunit)
- MAP2K6 (mitogen-activated protein kinase kinase 6)
- MAP2K3 (mitogen-activated protein kinase kinase 3)
- MAPK10 (mitogen-activated protein kinase 10)
- TIAM1 (TIAM Rac1 associated GEF 1)
- RAF1 (Raf-1 proto-oncogene, serine/threonine kinase)
